mosaic variegated aneuploidy syndrome 3
Drosophila melanogaster, Alliance of Genome Resources disease annotations

A mosaic variegated aneuploidy syndrome that has material basis in homozygous mutation in the TRIP13 gene on chromosome 5p15 that results in no detectable TRIP13 protein.

Identifier: DOID:0080689
Synonyms: MVA3
Parent terms: is a autosomal recessive disease; is a mosaic variegated aneuploidy syndrome
Evidence codes: IEA electronic annotation

Associated genes (1):
- pch2 (pachytene checkpoint 2): implicated via orthology, IEA based on TRIP13 (Hsa)
